Transcription factor: Mxi1 (MAX interactor 1, dimerization protein)
Species: Mus musculus
Database: TransmiR v3, ChIP-seq

Level 1: binding at a predicted promoter (156):
mmu-mir-1970b mmu-mir-701 mmu-mir-1932 mmu-mir-12193 mmu-mir-1191b mmu-mir-1962 mmu-mir-6374 mmu-mir-9b-2 mmu-mir-27b mmu-mir-2861 mmu-mir-449b mmu-mir-1933 mmu-mir-125a mmu-mir-12201 mmu-mir-7085 mmu-mir-144 mmu-mir-7227 mmu-mir-7b mmu-mir-132 mmu-mir-7091 mmu-mir-1902 mmu-mir-6943 mmu-mir-7023 mmu-mir-6981 mmu-mir-1900
mmu-mir-139 mmu-mir-6974 mmu-mir-365-1 mmu-mir-7073 mmu-mir-1903 mmu-mir-6415 mmu-mir-5104b mmu-mir-12192 mmu-mir-8115 mmu-mir-21a mmu-mir-5106 mmu-mir-6236 mmu-mir-763 mmu-mir-8120 mmu-mir-3154 mmu-mir-1907 mmu-mir-12202 mmu-mir-12191 mmu-mir-199b mmu-mir-3083 mmu-mir-451a mmu-mir-1941 mmu-mir-6948 mmu-mir-1946b mmu-mir-1894
mmu-mir-706 mmu-mir-3965 mmu-mir-3473c mmu-mir-6925 mmu-mir-1956 mmu-mir-713 mmu-mir-12188 mmu-mir-9718 mmu-mir-342 mmu-mir-7671 mmu-mir-1963 mmu-mir-695 mmu-mir-5136 mmu-mir-1893 mmu-mir-7018 mmu-mir-8096 mmu-mir-101c mmu-mir-3083b mmu-mir-6934 mmu-mir-103-2 mmu-mir-146b mmu-mir-3086 mmu-mir-6957 mmu-mir-126a mmu-mir-8102
mmu-mir-1945 mmu-mir-8112 mmu-mir-1936 mmu-mir-7048 mmu-mir-497b mmu-mir-1271 mmu-mir-12206 mmu-mir-8091 mmu-mir-326 mmu-mir-5623 mmu-mir-212 mmu-mir-6980 mmu-mir-5135 mmu-mir-5627 mmu-mir-3962 mmu-mir-449c mmu-mir-330 mmu-mir-6975 mmu-mir-24-1 mmu-mir-138-2 mmu-mir-3109 mmu-mir-21c mmu-mir-6940 mmu-mir-6369 mmu-mir-484
mmu-mir-8108 mmu-mir-9-2 mmu-mir-8114 mmu-mir-688 mmu-mir-23b mmu-mir-6935 mmu-mir-5620 mmu-mir-219a-1 mmu-mir-12181 mmu-mir-7688 mmu-mir-6992 mmu-mir-8107 mmu-mir-6995 mmu-mir-8118 mmu-mir-592 mmu-mir-193b mmu-mir-7235 mmu-mir-12194 mmu-mir-449a mmu-mir-505 mmu-mir-5119 mmu-mir-5129 mmu-mir-5615-1 mmu-mir-6376 mmu-mir-7001
mmu-mir-6244 mmu-mir-5710 mmu-mir-7060 mmu-mir-187 mmu-mir-762 mmu-mir-6991 mmu-mir-8094 mmu-mir-8111 mmu-mir-3057 mmu-mir-12187 mmu-mir-6901 mmu-mir-7658 mmu-mir-6417 mmu-mir-718 mmu-mir-7022 mmu-mir-1970c mmu-mir-1968 mmu-mir-12197 mmu-let-7e mmu-mir-8105 mmu-mir-26b mmu-mir-7000 mmu-mir-99b mmu-mir-12186 mmu-mir-3960
mmu-mir-7655 mmu-mir-7065 mmu-mir-7055 mmu-mir-12180 mmu-mir-7027 mmu-mir-128-1

Level 2: binding at a promoter supported by high-throughput data (380):
mmu-let-7a-1, mmu-let-7d, mmu-let-7f-1, mmu-let-7f-2, mmu-let-7g, mmu-let-7i, mmu-mir-101a, mmu-mir-101b, mmu-mir-103-1, mmu-mir-106b, mmu-mir-107, mmu-mir-1190, mmu-mir-1191a, mmu-mir-1192, mmu-mir-1198, mmu-mir-1249, mmu-mir-1291, mmu-mir-1306, mmu-mir-130b, mmu-mir-140, mmu-mir-142a, mmu-mir-143, mmu-mir-145a, mmu-mir-148a, mmu-mir-148b,
mmu-mir-149, mmu-mir-151, mmu-mir-152, mmu-mir-155, mmu-mir-15b, mmu-mir-16-2, mmu-mir-17, mmu-mir-1839, mmu-mir-1843a, mmu-mir-185, mmu-mir-186, mmu-mir-188, mmu-mir-1892, mmu-mir-1898, mmu-mir-18a, mmu-mir-191, mmu-mir-1929, mmu-mir-1930, mmu-mir-1931, mmu-mir-1934, mmu-mir-1938, mmu-mir-193a, mmu-mir-1942, mmu-mir-1943, mmu-mir-1947,
mmu-mir-1948, mmu-mir-1949, mmu-mir-1950, mmu-mir-1951, mmu-mir-1957a, mmu-mir-1958, mmu-mir-1960, mmu-mir-1964, mmu-mir-1966, mmu-mir-1967, mmu-mir-1981, mmu-mir-1982, mmu-mir-19a, mmu-mir-19b-1, mmu-mir-1b, mmu-mir-207, mmu-mir-20a, mmu-mir-210, mmu-mir-219b, mmu-mir-219c, mmu-mir-22, mmu-mir-25, mmu-mir-26a-1, mmu-mir-28a, mmu-mir-29b-2,
mmu-mir-29c, mmu-mir-301a, mmu-mir-301b, mmu-mir-3058, mmu-mir-3062, mmu-mir-3063, mmu-mir-3064, mmu-mir-3066, mmu-mir-3068, mmu-mir-3069, mmu-mir-3075, mmu-mir-3076, mmu-mir-3077, mmu-mir-3082, mmu-mir-3084-1, mmu-mir-3084-2, mmu-mir-3087, mmu-mir-3088, mmu-mir-3091, mmu-mir-3092, mmu-mir-3094, mmu-mir-3095, mmu-mir-3097, mmu-mir-3098, mmu-mir-3099,
mmu-mir-30a, mmu-mir-30c-1, mmu-mir-30c-2, mmu-mir-30d, mmu-mir-30e, mmu-mir-31, mmu-mir-3103, mmu-mir-3108, mmu-mir-3112, mmu-mir-3113, mmu-mir-32, mmu-mir-320, mmu-mir-324, mmu-mir-33, mmu-mir-331, mmu-mir-339, mmu-mir-340, mmu-mir-343, mmu-mir-345, mmu-mir-3473d, mmu-mir-3473e, mmu-mir-3473f, mmu-mir-3473g, mmu-mir-3474, mmu-mir-350,
mmu-mir-3535, mmu-mir-3569, mmu-mir-3618, mmu-mir-362, mmu-mir-3620, mmu-mir-378a, mmu-mir-3971, mmu-mir-423, mmu-mir-425, mmu-mir-466q, mmu-mir-486a, mmu-mir-491, mmu-mir-499, mmu-mir-500, mmu-mir-501, mmu-mir-5046, mmu-mir-5098, mmu-mir-5100, mmu-mir-5101, mmu-mir-5113, mmu-mir-5116, mmu-mir-5121, mmu-mir-5122, mmu-mir-5123, mmu-mir-5125,
mmu-mir-5128, mmu-mir-5131, mmu-mir-5132, mmu-mir-5133, mmu-mir-5134, mmu-mir-532, mmu-mir-5616, mmu-mir-5617, mmu-mir-5618, mmu-mir-5619, mmu-mir-5621, mmu-mir-5622, mmu-mir-5624, mmu-mir-5625, mmu-mir-574, mmu-mir-6345, mmu-mir-6359, mmu-mir-6371, mmu-mir-6391, mmu-mir-6400, mmu-mir-6402, mmu-mir-6407, mmu-mir-6516, mmu-mir-6537, mmu-mir-6539,
mmu-mir-6541, mmu-mir-664, mmu-mir-671, mmu-mir-6769b, mmu-mir-677, mmu-mir-678, mmu-mir-687, mmu-mir-6896, mmu-mir-6897, mmu-mir-6898, mmu-mir-6899, mmu-mir-6900, mmu-mir-6902, mmu-mir-6903, mmu-mir-6904, mmu-mir-6905, mmu-mir-6907, mmu-mir-6908, mmu-mir-6909, mmu-mir-6910, mmu-mir-6911, mmu-mir-6912, mmu-mir-6913, mmu-mir-6914, mmu-mir-6915,
mmu-mir-6916, mmu-mir-6918, mmu-mir-6919, mmu-mir-692-1, mmu-mir-6920, mmu-mir-6921, mmu-mir-6922, mmu-mir-6926, mmu-mir-6928, mmu-mir-6929, mmu-mir-693, mmu-mir-6930, mmu-mir-6931, mmu-mir-6932, mmu-mir-6933, mmu-mir-6936, mmu-mir-6937, mmu-mir-6939, mmu-mir-694, mmu-mir-6942, mmu-mir-6946, mmu-mir-6947, mmu-mir-6951, mmu-mir-6952, mmu-mir-6953,
mmu-mir-6954, mmu-mir-6955, mmu-mir-6956, mmu-mir-6958, mmu-mir-6959, mmu-mir-6960, mmu-mir-6962, mmu-mir-6963, mmu-mir-6964, mmu-mir-6965, mmu-mir-6966, mmu-mir-6967-1, mmu-mir-6967-2, mmu-mir-6968, mmu-mir-697, mmu-mir-6970, mmu-mir-6971, mmu-mir-6976, mmu-mir-6977, mmu-mir-6979, mmu-mir-698, mmu-mir-6982, mmu-mir-6984, mmu-mir-6986, mmu-mir-6987,
mmu-mir-6988, mmu-mir-6989, mmu-mir-6990, mmu-mir-6993, mmu-mir-6994, mmu-mir-6997, mmu-mir-6998, mmu-mir-6999, mmu-mir-700, mmu-mir-7002, mmu-mir-7003, mmu-mir-7006, mmu-mir-7008, mmu-mir-7009, mmu-mir-7012, mmu-mir-7013, mmu-mir-7015, mmu-mir-7016, mmu-mir-7017, mmu-mir-7019, mmu-mir-702, mmu-mir-7020, mmu-mir-7021, mmu-mir-7024, mmu-mir-7026,
mmu-mir-7028, mmu-mir-7029, mmu-mir-7030, mmu-mir-7031, mmu-mir-7032, mmu-mir-7033, mmu-mir-7034, mmu-mir-7036a, mmu-mir-7036b, mmu-mir-7037, mmu-mir-7038, mmu-mir-704, mmu-mir-7041, mmu-mir-7042, mmu-mir-7045, mmu-mir-7046, mmu-mir-7049, mmu-mir-705, mmu-mir-7050, mmu-mir-7051, mmu-mir-7052, mmu-mir-7053, mmu-mir-7054, mmu-mir-7057, mmu-mir-7059,
mmu-mir-7061, mmu-mir-7063, mmu-mir-7064, mmu-mir-7067, mmu-mir-7068, mmu-mir-7069, mmu-mir-707, mmu-mir-7070, mmu-mir-7071, mmu-mir-7074, mmu-mir-7075, mmu-mir-7077, mmu-mir-7078, mmu-mir-7079, mmu-mir-7081, mmu-mir-7082, mmu-mir-7084, mmu-mir-7087, mmu-mir-7088, mmu-mir-7089, mmu-mir-709, mmu-mir-7090, mmu-mir-7092, mmu-mir-7115, mmu-mir-7116,
mmu-mir-7117, mmu-mir-7118, mmu-mir-7119, mmu-mir-719, mmu-mir-7212, mmu-mir-7219, mmu-mir-7220, mmu-mir-7225, mmu-mir-7237, mmu-mir-7238, mmu-mir-744, mmu-mir-7578, mmu-mir-760, mmu-mir-761, mmu-mir-7646, mmu-mir-7647, mmu-mir-7648, mmu-mir-7650, mmu-mir-7651, mmu-mir-7652, mmu-mir-7653, mmu-mir-7657, mmu-mir-7660, mmu-mir-7661, mmu-mir-7663,
mmu-mir-7664, mmu-mir-7665, mmu-mir-7666, mmu-mir-7669, mmu-mir-7670, mmu-mir-7672, mmu-mir-7673, mmu-mir-7674, mmu-mir-7675, mmu-mir-7676-2, mmu-mir-7677, mmu-mir-7679, mmu-mir-7682, mmu-mir-7687, mmu-mir-7a-1, mmu-mir-8090, mmu-mir-8093, mmu-mir-8095, mmu-mir-8097, mmu-mir-8098, mmu-mir-8100, mmu-mir-8101, mmu-mir-8103, mmu-mir-8106, mmu-mir-872,
mmu-mir-877, mmu-mir-92a-1, mmu-mir-92b, mmu-mir-93, mmu-mir-98
